Transcription factor: TEAD4 (TEA domain transcription factor 4)
Species: Homo sapiens
Database: ChEA3 tissue library, urinary
Content: genes co-expressed with the factor in samples of this tissue

Co-expressed genes (300):
SF3B4, CDCA8, MRPL9, PPM1G, TYMS, ERCC2, SGTA, IFRD2, HDGF, TPM3, RRP9, LMNB2, ILF2, RUVBL2, SMPD4, POC1A, KIFC1, SRM, FOXM1, BYSL, PLAAT1, BOP1, YWHAH, RUMY3, EIF5A,
TUBA1B, RANGAP1, DDX39A, KIF2C, CKS1B, FSD1, TUBB6, ESX1, IMP4, MYBL2, TUBG1, PSRC1, TUBA1C, PSMC3, STIP1, PSMB2, RSU1P1, ARMC6, DPH2, CCT3, MRTO4, RAB35, GAPDH, KIF20A, SAC3D1,
CTU2, CDC20, NUDC, WDR46, NCAPD2, CCT5, SMG5, PKN3, UBQLN4, ZWINT, SF3A3, NUTF2, PSMB4, PRELID1, PA2G4, LRRC59, ATAD3A, POLD2, CDC34, BRF2, AIMP2, FARSB, PFN1, USP5, PHF19,
RUMY2, TOE1, PSMD2, CDCA4, TUBB4B, CCDC85B, TIMM23, CDCA5, KNSTRN, SPINDOC, DAXX, TPX2, RAET1K, SNRPA, FEN1, CKAP2L, PLK1, FOSL1, VPS72, VIM, CDKN3, HJURP, PSMD3, IPO4, HMGA1,
ALYREF, NSDHL, NCAPH, RAD51, WDR18, CDKN2C, CCDC86, PES1, BCL2L12, DAP3, NTMT1, THOP1, KARS1, POLR3C, SLC10A4, ATP5MC1P4, KPNA2, PPAN, RP11-159J3.1, NT5DC2, C9orf40, RAD54L, AXL, COTL1, LRR1,
MTFR2, IQGAP3, NOL7, PSMD4, SAE1, PUF60, NCLN, RP11-234B24.6, RNF182, ZBTB2, MKX, CCNB1, ADISSP, AC002398.9, NOC4L, KLF16, POLR2E, SNRPC, CENPA, SKA3, BNIP1, MAD2L2, PRMT1, IGFBPL1, NOP2,
SND1, PSMD1, PRCC, BANF1, EBNA1BP2, SAP130, HGH1, ALG3, TRAF2, SLC39A1, AURKA, UBE2S, CDC25C, NUP62, TK1, EIF3B, EMC8, RAN, DCLRE1B, RP11-364B14.3, TRIP13, HMGB2, GPR3, CDC123, POLE3,
PPP1R14B, WDR5, NUP188, NOC2L, UBE2C, IPO5, AP2S1, B4GALT2, CENPO, MPV17L2, AATF, MRPL37, DDX49, CCNA2, SLC5A6, CDCA3, ERAL1, RP11-109L13.1, SART1, ASF1B, SCAMP3, RACGAP1, EFTUD2, ULBP3, RPL10P15,
CLPP, ADPRS, RAD23A, DNMT1, NUF2, EIF3I, PTBP1, CDK4, UHRF1, NRM, NUP93, RUMY4, GPATCH4, CFL1, PPP4C, NUDT5, TROAP, LY6K, BORCS8-MEF2B, UCHL1, MRGBP, REXO4, DTNBP1, AP3D1, CLP1,
RRS1, CAP2, RPUSD1, NME1, SSRP1, MYOD1, DNTTIP1, DNAAF5, KATNB1, ZBTB9, SNRNP40, PSMC5, MRPL10, AVEN, CCNB2, VARS1, ABCF2, CD320, GTSE1, POP7, HMSD, GTPBP4, BUB1, RP11-321N4.5, FBL,
B4GALNT1, MAP6D1, TUBB, RAB8A, CCNF, PPIH, TRAIP, ZNF668, SYDE1, PHF5A, ZC3HC1, TMEM186, USP39, ALKBH1, MSANTD3, GTF3A, SIGMAR1, RBM24, CCDC124, DOHH, UBE2T, TIMM22, FARSA, OXTR, ORC1,
GPRIN1, MARCHF4, DDX28, STRAP, DCTPP1, CTNNBL1, POMGNT2, HMGA1P1, RPP40, C4orf46, SNRPB, PDXP, CHST10, PSMD13, CHAF1A, LRRC42, SNRNP200, CRY1, TUBB8B, TRMT61A, FTSJ3, RUMY1, SMYD5, CDC37, PTTG1
